Lipomatosis
Homo sapiens, Harmonizome dataset DisGeNET Gene-Disease Associations

Link: https://www.disgenet.org/browser/0/1/0/C1335389
Set type: disease
Association: gene-disease associations curated from genetic association studies
Measurement: genetic association by data aggregation from genome-wide association and other genetic association studies

Genes (62):
SETBP1, CEL, PDPN, DCN, LEP, COL2A1, KCNH1, TBL1XR1, PYGM, ACAN, MAZ, HMGA2, UCP1, SPIN1, LRRC4, ABCB1, CD34, E2F4, HNF1B, MTOR, RB1, FRS2, PIK3CG, HMGA1, KRAS,
PIK3CA, MLANA, SPP1, GDNF, LRRC3B, AMACR, TPRG1, CKMT2, BRCA1, HMGB1, CD6, CDK4, TBC1D9, PIK3CD, COMP, MDM2, LPP, DYRK2, STAT5B, BAP1, RASGRF2, BCL2, MEN1, PIK3CB, IRF1,
MFN2, PLAG1, CPM, TP53, CDKN2A, MSRB3, PTEN, NFIB, STAT5A, PNPLA6, LHFPL6, CDH5
